GO term: intratendonous ossification
Species: Rattus norvegicus
Database: Gene Ontology annotations
Description: Ossification wherein bone tissue forms within tendonous tissue.
Identifier: GO:0036077
Parent terms: is a ossification
Aspect: biological process
Evidence codes: IMP mutant phenotype

Genes annotated directly (1):
- Mkx (mohawk homeobox): involved in, IMP PMID:27370800
